Gene list: GRB7
Species: Homo sapiens
Database: Harmonizome dataset Pathway Commons Protein-Protein Interactions
Description: growth factor receptor-bound protein 7. The product of this gene belongs to a small family of adapter proteins that are known to interact with a number of receptor tyrosine kinases and signaling molecules. This gene encodes a growth factor receptor-binding protein that interacts with epidermal growth factor receptor (EGFR) and ephrin receptors. The protein plays a role in the integrin signaling pathway and cell migration by binding with focal adhesion kinase (FAK). Several transcript variants encoding two different isoforms have been found for this gene. [provided by RefSeq, Jun 2011] (NCBI Entrez Gene Database, 2886)
Link: http://www.ncbi.nlm.nih.gov/gene/2886
Set type: interacting protein
Association: protein-protein associations from low-throughput or high-throughput protein-protein interaction data
Measurement: association by data aggregation

Genes (448):
A1BG, ABCF1, ABT1, ADD3, AGAP1, AIFM1, AIMP1, AIMP2, ALYREF, ANGPT1, ANXA2, AP1M2, API5, AR, ASCC3, ASF1A, ASPH, ATIC, ATP5F1B, B2M, BCLAF1, BYSL, C19orf53, CALM1, CANX,
CAPRIN1, CASKIN1, CAV1, CCAR1, CCDC59, CDC14B, CDC37, CDC5L, CELF1, CENPF, CENPV, CHCHD1, CIRBP, CMAS, CNBP, CNP, CPNE6, CPSF1, CPSF6, CPSF7, CSDE1, CSTF2, CTNND1, DARS1, DAZAP1,
DBR1, DDX1, DDX17, DDX18, DDX21, DDX39B, DDX3X, DDX42, DDX47, DDX5, DDX54, DDX6, DHX15, DHX16, DHX38, DHX9, DIS3, DNAH1, DNAJA1, DNAJB11, DNAJC9, DOCK7, DRG1, DUS3L, DYNC1I1,
EEF1E1, EFTUD2, EGFR, EHHADH, EIF2AK2, EIF2S1, EIF2S2, EIF2S3, EIF3A, EIF3B, EIF3C, EIF3D, EIF3E, EIF3F, EIF3L, EIF4B, EIF4H, ELAVL1, EMG1, EML4, EPHB1, EPRS1, ERBB2, ERBB3, ERI1,
ESF1, ESRP2, EWSR1, EXOSC6, FASTKD2, FBL, FGB, FHOD1, FLAD1, FN1, FUBP1, FUBP3, FUS, FXR1, G3BP1, G3BP2, GEMIN5, GNB2, GPKOW, GRB2, GRSF1, GRWD1, GTF2B, GTF2E1, GTF2I,
GTPBP1, GUF1, H1-0, H1-10, H1-5, H4C6, HADHB, HARS1, HARS2, HAX1, HDLBP, HEXIM1, HKDC1, HLA-A, HLA-B, HMGB2, HNF4A, HNRNPA0, HNRNPA1, HNRNPA2B1, HNRNPA3, HNRNPAB, HNRNPD, HNRNPDL, HNRNPF,
HNRNPH1, HNRNPH2, HNRNPH3, HNRNPK, HNRNPL, HNRNPLL, HNRNPM, HNRNPR, HNRNPU, HSP90AA1, HSP90AB1, HSPA1B, HSPA5, HSPA8, HSPA9, IARS1, IGF2BP1, IGF2BP2, IGF2BP3, IK, ILF2, ILF3, IMP3, INSR, KARS1,
KHSRP, KIT, KMT2B, KPNA2, LARS1, LIN28B, LONP1, LRPPRC, LRRC47, LRRC59, LSM1, LSM14A, LSM14B, LSM2, LSM3, LSM6, LSM7, LUC7L, LUC7L2, LUC7L3, LY6G6F, MAP3K14, MAP4, MAP4K4, MARCKS,
MARK2, MARS1, MASP1, MATR3, MCM3, MCM5, MET, METTL1, METTL16, MOGS, MORF4L2, MPG, MPHOSPH10, MRM1, MRPL11, MRPL22, MRPS12, MRPS14, MRPS17, MRPS2, MRPS23, MRPS27, MRPS28, MRPS9, MSH2,
MTDH, MYBBP1A, NAA38, NARS1, NARS2, NCAPG, NELFB, NME2, NMT1, NOC4L, NONO, NOP56, NOP9, NPM1, NSUN2, NSUN4, NUCLEOLIN, NUDT21, NUMA1, NUP98, NXF1, PABPN1, PBXIP1, PCBP1, PCBP2,
PDGFRB, PDHB, PECR, PEG10, PEG3, PES1, PGD, PHAX, PHLDA1, PIK3CA, PIK3CB, PIK3R1, PIK3R2, PIK3R3, PIP4K2A, PKM, PLK1, PLRG1, POLDIP3, POLR1C, POLR2C, POLR2E, POLR3A, POLR3C, POLRMT,
POP4, PPID, PRKCI, PRKDC, PRMT1, PRP4K, PRPF19, PRPF31, PRPF8, PSPC1, PTBP1, PTCD3, PTK2, PTPN11, PUF60, PUS1, PUS7, QARS, RAE1, RAMAC, RARS1, RBM10, RBM12, RBM14, RBM39,
RBM42, RBMX, RET, RFC1, RND1, RNMT, RPL17, RPL19, RPL22, RPL23, RPL23A, RPL24, RPL26, RPL26L1, RPL27A, RPL3, RPL31, RPL32, RPL35, RPL38, RPL8, RPN1, RPP30, RPP38, RPS10,
RPS11, RPS12, RPS13, RPS14, RPS15A, RPS18, RPS2, RPS23, RPS24, RPS25, RPS26, RPS28, RPS29, RPS3, RPS3A, RPS4X, RPS4Y1, RPS6, RPS7, RPS8, RPS9, RPUSD2, RTCA, RTCB, RTRAF,
RUVBL1, RXRB, S100A10, SART1, SERBP1, SETDB1, SF3B1, SF3B2, SF3B3, SF3B5, SFN, SFPQ, SGPL1, SH3GL3, SHC1, SLIRP, SMARCA4, SMU1, SMURF2, SND1, SNRNP200, SNRNP70, SNRPA1, SNRPC, SNRPD1,
SNRPD2, SNRPD3, SPATS2L, SREK1, SRP14, SRP9, SRRT, SRSF1, SRSF11, SRSF2, SRSF3, SRSF4, SRSF5, SRSF6, SRSF7, SRSF9, SSB, SSBP1, SSR1, STAU1, STRAP, STRBP, SUB1, SYNCRIP, TAF15,
TARDBP, TARS2, TEK, TFAM, TFB2M, TFPI, THRAP3, THUMPD1, TIA1, TIAL1, TJP1, TJP2, TLE1, TMEM214, TMSB4X, TOP1, TOX4, TRIM25, TRIM28, TRIM56, TRMT112, TRMT2A, TRMT6, TRMT61A, TSLIG2,
TSLIG3A, TSLIG3B, TSLIG3C, TSN, TUBA4A, TUBB, TUFM, U2AF1, U2AF2, UBAP2L, UHRF1, USP10, USP39, XRCC5, XRCC6, XRN2, YBX1, ZBTB16, ZC3H15, ZC3H4, ZC3HAV1, ZFP91, ZNF787
